# GOBP_POSITIVE_REGULATION_OF_INSULIN_SECRETION_INVOLVED_IN_CELLULAR_RESPONSE_TO_GLUCOSE_STIMULUS

Organism: Homo sapiens
Source: MSigDB 2026.2.Hs, GO biological process

positive regulation of insulin secretion involved in cellular response to glucose stimulus

Members (37):
TRPM4, BAIAP3, HLA-DRB1, GCG, GPLD1, CACNA2D1, RFX6, CARTPT, STX4, PLA2G6, TRPA1, ALDOA, PPARD, NADK, OXCT1, DYNLL1, MRGPRE, PPP3CB, GPRC6A, NR1H4, GHRL, SLC2A2, SYBU, PRKN, TUNAR,
EFNA5, TRPM5, C2CD2L, ADCY8, CACNG4, RAC1, CAMP, OSBP, MLXIPL, GNAS, ARRB1, ABCC8

Exact source: GO:0035774
